# SG_ghoT iModulon

Organism: Escherichia coli K-12 MG1655
Source: iModulonDB, dataset precise815
Method: independent component analysis of an RNA expression compendium
Expression variance explained: 0.09%

Member genes:
- ydfR (b1555): Qin prophage; protein YdfR [Function unknown]
- yjaA (b4011): stress response protein [Function unknown]
- ghoT (b4559): toxin of the GhoTS toxin-antitoxin system [Function unknown]

Category: Toxin/Antitoxin
